Organism: Drosophila melanogaster
Source: Gene Ontology annotations
Aspect: biological process
Evidence codes: IMP mutant phenotype

Genes annotated directly (1):
- DCTN2-p50 (Dynactin 2, p50 subunit): involved in, IMP PMID:25794683

GO term: positive regulation of retrograde axon cargo transport
Any process that activates or increases the frequency, rate or extent of retrograde axon cargo transport.
Identifier: GO:2001019
Synonyms: positive regulation of retrograde axonal transport
Parent terms: is a positive regulation of intracellular transport; is a regulation of retrograde axon cargo transport
Regulates: positively regulates retrograde axonal transport
